Set: Oculocutaneous Albinism
Species: Homo sapiens
Database: Enrichr library GeDiPNet 2023
Set type: genes associated with a disease
Resource: http://gedipnet.bicnirrh.res.in/

Genes (11):
HPS1, LRMDA, MC1R, MITF, MYEF2, OCA2, OCA5, SLC24A5, SLC45A2, TYR, TYRP1
